Factor: ZMIZ1 (zinc finger MIZ-type containing 1) (part 1 of 2)
Species: Homo sapiens
Database: GTRD 20.06
Method: at least one ChIP-seq meta-cluster of the factor in the promoter, -1000 to +100 bp from the transcription start site

Bound genes (3665):
AAAS, AAGAB, AAMDC, AAR2, AARS1, AARS2, ABCA11P, ABCA17P, ABCA3, ABCA4, ABCB10, ABCC5, ABCD4, ABCF3, ABHD16A, ABHD5, ABHD8, ABI1, ABITRAM, ABT1, AC002470.1, AC004839.2, AC005288.1, AC005332.4, AC005342.1,
AC005342.2, AC005523.1, AC005828.3, AC005920.1, AC007029.1, AC007663.3, AC007881.3, AC007952.4, AC008438.2, AC008443.3, AC008572.1, AC008667.4, AC008686.1, AC008763.1, AC008825.1, AC009126.1, AC009133.4, AC009720.1, AC009812.1, AC009961.1, AC010205.1, AC010271.2, AC010319.5, AC010327.5, AC010761.2,
AC010761.5, AC011445.2, AC011815.1, AC012313.9, AC013394.1, AC013403.2, AC015908.4, AC015912.3, AC016738.1, AC016773.1, AC017083.1, AC019254.1, AC020765.2, AC022098.4, AC022364.1, AC022613.2, AC022784.3, AC026191.1, AC026202.2, AC026691.1, AC027279.2, AC034102.3, AC044849.1, AC051619.8, AC067930.1,
AC068831.6, AC073263.2, AC073314.1, AC073333.1, AC078846.1, AC078850.2, AC082651.4, AC084018.1, AC084211.1, AC084871.1, AC087521.3, AC090844.2, AC092171.4, AC092944.1, AC093512.1, AC093766.1, AC093904.1, AC098934.4, AC099681.2, AC100830.2, AC100835.1, AC103591.3, AC104123.1, AC104534.1, AC106028.2,
AC107294.1, AC112220.2, AC114956.3, AC118553.1, AC120024.1, AC123595.2, AC125603.3, AC126175.2, AC127002.2, AC133550.3, AC133552.5, AC137630.3, AC139493.2, AC139530.1, AC211476.2, AC233992.1, AC233992.3, AC243585.2, AC245014.3, AC245052.1, AC254629.1, AC254633.1, ACACA, ACAD10, ACAP3,
ACBD3, ACBD4, ACCS, ACKR2, ACOT7, ACOX3, ACP2, ACRBP, ACSF3, ACSL3, ACSL6, ACTB, ACTG1, ACTL6B, ACTN4, ACTR3B, ACYP1, ACYP2, ADAM17, ADAMTS3, ADAMTSL4, ADAMTSL5, ADAP2, ADARB1, ADAT1,
ADD1, ADD2, ADGRE3, ADGRG3, ADGRL1, ADGRL1-AS1, ADIPOR1, ADNP, ADPRS, ADRA1D, ADRM1, ADSL, AF241728.1, AFF1, AFG1L, AFG2B, AFP, AGA, AGAP3, AGK, AGK-DT, AGO1, AGO3, AHCTF1, AHCYL1,
AHI1, AHSA1, AHSA2P, AIDA, AK3, AKAP3, AKAP8, AKAP9, AKIRIN1, AKIRIN2, AKR1C1, AKR7A2, AL009181.1, AL021878.2, AL031123.2, AL031665.2, AL034428.1, AL049597.2, AL137802.2, AL137856.1, AL138831.1, AL139286.2, AL158847.1, AL161937.1, AL353708.3,
AL355075.3, AL356017.1, AL356488.2, AL358933.1, AL359711.2, AL360012.1, AL365436.2, AL392046.1, AL392086.1, AL450468.2, AL590714.1, AL596094.1, AL627171.1, AL731577.1, ALDH1A2, ALDOA, ALG13, ALG3, ALKBH3-AS1, ALKBH4, ALKBH7, AMBRA1, AMD1, AMDHD2, AMN1,
AMN1-AS1, AMPD3, ANAPC16, ANAPC2, ANK1, ANK3, ANKLE2, ANKRD11, ANKRD17, ANKRD17-DT, ANKRD24, ANKRD34A, ANKRD37, ANKRD40, ANKRD46, ANKS1B, ANO10, ANO8, ANPEP, ANXA11, ANXA2, ANXA5, AP000474.1, AP000547.3, AP000769.2,
AP000944.1, AP001107.5, AP001267.2, AP001267.4, AP001437.1, AP001893.3, AP003068.1, AP003498.1, AP005329.3, AP3S1, AP3S2, AP4B1, AP4E1, APBB3, AQP8, AQR, ARAP1, ARF1, ARF4, ARFRP1, ARHGAP22, ARHGAP40, ARHGEF12, ARHGEF19, ARHGEF37,
ARHGEF7, ARID1A, ARID2, ARL15, ARL4A, ARL5A, ARL6IP1, ARL6IP6, ARL8B, ARMC10, ARPC3, ARPP19, ARRB1, ARRDC2, ARRDC3, ARSK, ART4, ARVCF, ASAH1, ASAP2, ASB6, ASCC1, ASF1A, ASF1B, ASH1L,
ASIC4, ASNS, ASPH, ASPSCR1, ASS1, ATAD2, ATAD2B, ATF3, ATF4, ATF5, ATF7-NPFF, ATF7IP2, ATG10, ATG101, ATG12, ATG2A, ATG4D, ATG5, ATL2, ATM, ATOX1, ATP13A4, ATP1A1, ATP1B3, ATP23,
ATP2B4, ATP2C1, ATP5F1B, ATP5F1D, ATP5F1E, ATP5MC3, ATP5ME, ATP5MF, ATP5MF-PTCD1, ATP5MJ, ATP6V0C, ATP6V0E2, ATP6V0E2-AS1, ATP6V1FP1, ATP6V1G1, ATR, ATRN, AUP1, AURKA, AURKAIP1, AVL9, B2M, B3GALT4, B3GALT9, B3GNT2,
BACH2, BAG2, BAIAP2, BAIAP2-DT, BAK1, BAMBI, BANF1, BANP, BAZ2A, BAZ2B, BBC3, BBLN, BBS1, BBS5, BCAN-AS2, BCAP29, BCAS3, BCAT1, BCAT2, BCDIN3D, BCKDK, BCL2L1, BCL2L2, BCL2L2-PABPN1, BCL9L,
BCOR, BCR, BCRP2, BCRP8, BFAR, BFSP2-AS1, BHLHE40-AS1, BIN1, BIN3, BIRC6, BKGD, BMERB1, BMP8B, BMS1P4, BMS1P4-AGAP5, BNIP1, BOLA1, BOLA3, BOLA3-DT, BORCS8, BPTF, BRCA2, BRD2, BRD3OS, BRD9,
BRF2, BRIX1, BRK1, BROX, BRWD1, BSDC1, BSG, BTBD1, BTBD19, BTG1, BTK, BUD13, BUD13-DT, BX284668.6, BYSL, BZW1, C10orf143, C11orf21, C11orf24, C11orf68, C11orf98, C12orf57, C17orf75, C19orf48P, C19orf53,
C1D, C1orf159, C1orf50, C21orf58, C21orf91, C2CD3, C2CD5, C3AR1, C3orf86P, C5orf22, C6orf120, C6orf62, C8G, C8orf44, C8orf76, C8orf88, C9, C9orf163, C9orf43, C9orf78, CA1, CA11, CA12, CA8, CACNB3,
CACYBP, CALB2, CALM1, CALM2, CALU, CAMLG, CAMTA1, CANX, CAP1, CAPN1, CAPN1-AS1, CAPN2, CAPNS1, CAPRIN1, CAPZA1, CAPZA2, CARF, CARHSP1, CARHSP1-DT, CARS1, CARS2, CASKIN2, CASP3, CASP9, CASS4,
CAT, CATSPERG, CBFA2T3, CBX3, CBX3P2, CBX4, CBX5, CC2D1B, CCAR2, CCDC106, CCDC12, CCDC125, CCDC126, CCDC137P1, CCDC15, CCDC159, CCDC162P, CCDC47, CCDC57, CCDC59, CCDC80, CCDC88A, CCDC88B, CCDC9, CCDC91,
CCM2, CCNB2, CCND3, CCNG1, CCNI, CCNL2, CCNT2, CCR5AS, CCRL2, CCT6B, CCT7, CCT8, CCZ1P1, CD164, CD226, CD300LG, CD3D, CD46, CD55, CD69, CDC14A, CDC25C, CDC26, CDC42EP4, CDC42SE1,
CDC42SE2, CDC45, CDC6, CDC73, CDH24, CDK11A, CDK11B, CDK17, CDK5, CDK5RAP2, CDK6, CDK6-AS1, CDKL1, CDKN1C, CDKN2AIP, CDNF, CDYL, CEACAM19, CEBPA, CEBPA-DT, CEBPG, CECR2, CELF1, CELF3, CENPC,
CENPT, CENPU, CEP120, CEP170, CEP192P1, CEP290, CEP43, CEP57, CEP70, CEP76, CEP85, CEP89, CEP95, CERCAM, CETN3, CETN3-AS1, CFAP161, CFAP251, CFL1, CFLAR, CGB2, CHCHD1, CHCHD2, CHCHD2P1, CHCHD4,
CHCHD5, CHCHD7, CHCT1, CHD1, CHD2, CHKA, CHML, CHMP1B, CHMP2A, CHMP4B, CHMP6, CHPF, CHPF2, CHPT1, CHRNB1, CHTF8, CIAO3, CIDECP1, CILK1, CILP, CIMAP1B, CIRBP, CITED2, CIZ1, CKAP5,
CKS2, CLASP1, CLCN6, CLDN14-AS1, CLDN6, CLEC16A, CLIC1, CLIC4, CLK3, CLN8, CLP1, CLPB, CLPTM1L, CLTB, CLTC, CMC1, CMTR1, CNBD2, CNEP1R1, CNIH2, CNKSR3, CNOT1, CNOT11, CNOT2, CNOT3,
CNOT6, CNOT6L, CNOT8, CNPY4, CNTN2, COA5, COG1, COG2, COL16A1, COL4A2, COMMD2, COMT, COMTD1, COPA, COPB1, COPS4, COPS5, COPS6, COPS7B, COPZ1, COQ4, COQ5, CORO1C, COX16, COX19,
COX7A2, COX7A2L, COXFA4, CPAP, CPEB2, CPEB2-DT, CPEB4, CPED1, CPNE7, CPPED1, CPQ, CPSF1, CPSF4, CPSF7, CPXM1, CRAT, CRBN, CREBZF, CREG1, CRELD1, CREM, CRK, CRPPA-AS1, CRTAP, CRTC2,
CRYAB, CSAD, CSAG1, CSAG4, CSDE1, CSE1L, CSE1L-DT, CSK, CSKMT, CSMD1, CSNK1A1, CSNK1G3, CSNK2B, CSPP1, CSRNP2, CSTF1, CSTPP1, CTCF, CTH, CTNNB1, CTNNBIP1, CTSA, CTSB, CTSH, CTTN,
CTTNBP2, CTU2, CUEDC1, CUEDC2, CUL4A, CUTA, CWC25, CYB5D2, CYBA, CYCS, CYP20A1, CYP4V2, CYP51A1-AS1, CYRIB, DAAM1, DAB2, DAGLB, DALRD3, DANCR, DAZAP1, DBF4, DBNL, DCAF6, DCLRE1B, DCP1A,
DCP1B, DCP2, DCTN2, DCTN5, DCTN6, DCTN6-DT, DDI2, DDIT4, DDOST, DDX18, DDX19B, DDX20, DDX3X, DDX42, DDX5, DDX51, DDX54, DEF6, DEGS1, DEK, DELE1, DENND1B, DENND6B, DEPDC1B, DEPDC5,
DEPP1, DESI1, DESI2, DGAT1, DGCR2, DGCR6L, DGCR8, DGLUCY, DHRS12, DHRS13, DHX30, DHX34, DHX38, DHX9, DIABLO, DIAPH1, DIDO1, DIP2A, DLD, DLGAP1-AS6, DLL1, DLST, DMAP1, DMBX1, DMTF1,
DMTF1-AS1, DNAAF19, DNAAF3, DNAAF5, DNAH14, DNAI4, DNAJB1, DNAJB12, DNAJB2, DNAJB4, DNAJC11, DNAJC2, DNHD1, DNLZ, DNM1, DNM2, DNMT1, DNPEP, DOC2A, DOCK2, DOK3, DOLK, DPH1, DPH3, DPH7,
DPM1, DPY19L3, DPY19L3-DT, DPY19L4, DPY30, DRAP1, DRC10, DRC9, DRG2, DROSHA, DSTYK, DUS2, DUSP1, DUSP10, DUSP23, DYNC2H1, DYNC2I1, DYNLL1, DYNLRB1, DYNLT2, DYNLT2B, DYRK1A, DYRK3, E2F3, E2F6,
E2F8, EAPP, EARS2, ECE2, ECT2, EDC4, EDEM1, EDF1, EEF1A1, EEF1A1P23, EEF2, EEF2K, EEFSEC, EEIG2, EFTUD2, EGFL7, EGLN3, EGR1, EHBP1L1, EHD1, EIF1, EIF1AD, EIF2AK1, EIF2AK3-DT, EIF2B3,
EIF2B5, EIF2D, EIF3G, EIF3J, EIF3J-DT, EIF4A1, EIF4A2, EIF4EBP3, EIF4G2, EIF5, EIF5A, EIF6, EIPR1, ELAC2, ELF2, ELK4, ELL, ELOA, ELOA-AS1, ELOVL1, ELOVL6, ELP1, ELP6, EMC1-AS1, EMC3,
EMC7, EMC9, EME2, EML2, ENKUR, ENPP3, ENSG00000004866, ENSG00000064489, ENSG00000105793, ENSG00000105889, ENSG00000111850, ENSG00000120709, ENSG00000124593, ENSG00000139323, ENSG00000152926, ENSG00000156273, ENSG00000158169, ENSG00000159216, ENSG00000167774, ENSG00000180385, ENSG00000181135, ENSG00000181222, ENSG00000188002, ENSG00000196295, ENSG00000196605,
ENSG00000197536, ENSG00000197912, ENSG00000198106, ENSG00000198948, ENSG00000200084, ENSG00000202360, ENSG00000203761, ENSG00000206828, ENSG00000215154, ENSG00000215447, ENSG00000223782, ENSG00000223797, ENSG00000224032, ENSG00000224043, ENSG00000224086, ENSG00000224157, ENSG00000224311, ENSG00000224321, ENSG00000224579, ENSG00000224978, ENSG00000225506, ENSG00000225760, ENSG00000225806, ENSG00000225981, ENSG00000226200,
ENSG00000226419, ENSG00000226803, ENSG00000226819, ENSG00000227671, ENSG00000227775, ENSG00000228144, ENSG00000228288, ENSG00000228327, ENSG00000228791, ENSG00000229766, ENSG00000229862, ENSG00000229947, ENSG00000230124, ENSG00000230258, ENSG00000230641, ENSG00000231471, ENSG00000231856, ENSG00000232065, ENSG00000232202, ENSG00000232298, ENSG00000233236, ENSG00000233246, ENSG00000233396, ENSG00000233529, ENSG00000233797,
ENSG00000234233, ENSG00000234509, ENSG00000235151, ENSG00000235214, ENSG00000235945, ENSG00000236056, ENSG00000236153, ENSG00000236200, ENSG00000236519, ENSG00000237298, ENSG00000237525, ENSG00000237643, ENSG00000237775, ENSG00000237947, ENSG00000239569, ENSG00000239899, ENSG00000245281, ENSG00000245322, ENSG00000245904, ENSG00000245910, ENSG00000245958, ENSG00000246889, ENSG00000247199, ENSG00000247317, ENSG00000248015,
ENSG00000248925, ENSG00000249406, ENSG00000249572, ENSG00000249846, ENSG00000250061, ENSG00000250496, ENSG00000250600, ENSG00000251161, ENSG00000251569, ENSG00000253394, ENSG00000253603, ENSG00000253633, ENSG00000253852, ENSG00000253981, ENSG00000254363, ENSG00000254680, ENSG00000254699, ENSG00000254732, ENSG00000254860, ENSG00000254929, ENSG00000254979, ENSG00000255236, ENSG00000255254, ENSG00000255432, ENSG00000255508,
ENSG00000255568, ENSG00000255992, ENSG00000256206, ENSG00000256377, ENSG00000256591, ENSG00000256632, ENSG00000256825, ENSG00000256966, ENSG00000257065, ENSG00000257252, ENSG00000257433, ENSG00000257808, ENSG00000258017, ENSG00000258101, ENSG00000258674, ENSG00000258677, ENSG00000258982, ENSG00000259709, ENSG00000259784, ENSG00000260018, ENSG00000260093, ENSG00000260342, ENSG00000260404, ENSG00000260498, ENSG00000260778,
ENSG00000261002, ENSG00000261071, ENSG00000261439, ENSG00000261575, ENSG00000262001, ENSG00000262660, ENSG00000262879, ENSG00000263020, ENSG00000263212, ENSG00000264300, ENSG00000264772, ENSG00000265313, ENSG00000265888, ENSG00000267001, ENSG00000267110, ENSG00000267140, ENSG00000267179, ENSG00000267265, ENSG00000267334, ENSG00000267395, ENSG00000267751, ENSG00000267858, ENSG00000267990, ENSG00000268061, ENSG00000268173,
ENSG00000268400, ENSG00000268784, ENSG00000269038, ENSG00000269514, ENSG00000269580, ENSG00000269859, ENSG00000270024, ENSG00000271040, ENSG00000271099, ENSG00000271361, ENSG00000271855, ENSG00000271888, ENSG00000272081, ENSG00000272086, ENSG00000272192, ENSG00000272205, ENSG00000272273, ENSG00000272277, ENSG00000272410, ENSG00000272438, ENSG00000272645, ENSG00000272657, ENSG00000272662, ENSG00000272677, ENSG00000272721,
ENSG00000272741, ENSG00000272752, ENSG00000272888, ENSG00000272980, ENSG00000273015, ENSG00000273106, ENSG00000273154, ENSG00000273217, ENSG00000273257, ENSG00000273269, ENSG00000273270, ENSG00000273432, ENSG00000273537, ENSG00000273571, ENSG00000273596, ENSG00000273674, ENSG00000273734, ENSG00000274430, ENSG00000274760, ENSG00000274823, ENSG00000275613, ENSG00000276784, ENSG00000277072, ENSG00000277108, ENSG00000277444,
ENSG00000277599, ENSG00000277602, ENSG00000278050, ENSG00000278144, ENSG00000278922, ENSG00000278952, ENSG00000279086, ENSG00000279126, ENSG00000279132, ENSG00000279164, ENSG00000279306, ENSG00000279368, ENSG00000279491, ENSG00000279584, ENSG00000279601, ENSG00000279602, ENSG00000279613, ENSG00000279673, ENSG00000279713, ENSG00000279744, ENSG00000279886, ENSG00000280161, ENSG00000280247, ENSG00000280331, ENSG00000280440,
ENSG00000280571, ENSG00000280671, ENSG00000280987, ENSG00000281010, ENSG00000281311, ENSG00000281348, ENSG00000281938, ENSG00000282024, ENSG00000282988, ENSG00000283189, ENSG00000283549, ENSG00000283580, ENSG00000283590, ENTPD6, EP400, EPB41L4B, EPB42, EPC1, EPC1-AS1, EPHA2, EPHB3, EPM2A-DT, EPS15, EPS15-AS1, ERCC1,
ERCC2, ERCC6, ERH, ERLIN2, ERMAP, ERMARD, ERN1, ERV3-1, ERVE-5, ESCO2, ESS2, ETFA, ETNK1, ETNK1-DT, ETS2, ETV2, EVL, EXD3, EXOC1, EXOC2, EXOC3L1, EXOC6B, EXOSC3, EXOSC4, EXOSC6,
EXOSC9, EXTL3, EZR, EZR-AS1, F12, FAAP100, FAAP24, FABP5P3, FABP5P5, FAM114A2, FAM117B, FAM120B, FAM131C, FAM133B, FAM178B, FAM187A, FAM20B, FAM216A, FAM220A, FAM228B, FAM234B, FAM3C, FAM76B, FAM78A, FAN1,
FANCD2, FARP2, FASN, FASTKD4, FAXDC2, FBF1, FBL, FBRSL1, FBXL13, FBXL15, FBXL18, FBXL19, FBXL20, FBXO22, FBXO24, FBXO28, FBXO30, FBXO31, FBXO34, FBXO34-AS1, FBXO38, FBXO4, FBXO42, FBXO45, FBXO46,
FBXO7, FBXW11, FBXW2, FBXW5, FBXW7, FBXW8, FBXW9, FCER2, FCGRT, FCHO2, FDXR, FEM1A, FER, FGF5, FHL1P1, FHL3, FIZ1, FKBP2, FKBP8, FKBPL, FLJ38576, FLJ46284, FLNA, FLOT1, FLT3LG,
FLYWCH1, FMC1, FMC1-LUC7L2, FNBP1L, FNBP4, FNDC3B, FNDC5, FNIP1, FNTA, FO704657.1, FOS, FOSL1, FOXO3, FRA10AC1, FRG1, FRG1-DT, FRG1CP, FRG1HP, FRS3, FRY, FRYL, FSCN1, FSTL3, FTH1, FTL,
FUCA1, FUS, FYRD1, FZD1, G0S2, G3BP1, G3BP2, G6PC3, G6PD, GAB3, GABARAP, GABPB2, GADD45A, GADD45B, GADD45GIP1, GAL3ST4, GALE, GALNS, GALNT7, GANAB, GAPDH, GAR1, GAR1-DT, GAREM2, GARNL3,
GARRE1, GARS1, GART, GAS5, GATA1, GATAD2A, GATAD2B, GATC, GBA1, GCC1, GCC2-AS1, GCFC2, GCK, GDF15, GDF2, GDI2, GDPD5, GEMIN6, GEMIN7, GET4, GFER, GFI1B, GFM1, GFPT1, GGA2,
GGNBP2, GID8, GINS3, GK5, GLB1, GLG1, GLI4, GLO1, GLRX3, GLUD1P2, GLUD1P3, GLYR1, GMCL1, GMPR, GMPS, GNA12, GNAS, GNAZ, GNE, GNL1, GNPDA1, GNPTG, GOLGA1, GOLGB1, GOLIM4,
GOLPH3, GORASP1, GORASP2, GP6, GPANK1, GPHN, GPHRA, GPN2, GPN3, GPNMB, GPR137, GPR146, GPR199P, GPX4, GRAP2, GRHL3, GRIK1-AS3, GSE1, GSTA4, GSTCD, GSTP1, GTF2A1, GTF2A1-AS1, GTF2B, GTF2H4,
GTF2IP12, GTF2IRD1P1, GTF3C2, GTF3C2-AS2, GTF3C3, GTPBP3, GTSF1, GUK1, GUSBP2, GVQW3, GYPA, GYPB, GYPE, H1-10, H1-2, H1-3, H1-4, H1-5, H2AC11, H2AC12, H2AC17, H2AC20, H2AC25, H2AC7, H2AC8,
H2AX, H2AZ1, H2BC11, H2BC12, H2BC17, H2BC21, H2BC26, H2BC7, H2BC8, H3-3B, H3C10, H3C12, H4C11, H4C12, H4C2, H4C4, H6PD, HACE1, HAPSTR1, HARS1, HARS2, HAUS3, HAUS4, HAUS6, HAUS8,
HBP1, HBQ1, HBS1L, HCP5, HDAC6, HDDC3, HDGF, HEATR5A, HEATR5A-DT, HECTD1, HEMGN, HEPH, HERC1, HERC3, HERPUD1, HES1, HES6, HEXD, HFM1, HIBADH, HIGD1A, HIKESHI, HINT2, HINT3, HIPK1,
HIPK1-AS1, HIPK2, HIRA, HIST1H3B, HJURP, HK1, HLCS, HLCS-AS1, HLTF-AS1, HMBS, HMGA1, HMGB1, HMGB2, HMGCL, HMGN1P32, HMGXB4, HMOX2, HMX3, HNRNPA0, HNRNPA1, HNRNPA2B1, HNRNPAB, HNRNPD, HNRNPF, HNRNPH3,
HNRNPL, HNRNPLL, HNRNPM, HNRNPU, HNRNPUL1, HOMER2, HOOK2, HOXB-AS1, HP1BP3, HPCAL1, HPN, HRC, HSD11B1-AS1, HSD17B11, HSD17B6, HSD3B7, HSF2BP, HSP90AA1, HSP90AB1, HSP90B1, HSPA14, HSPA1A, HSPA1B, HSPA1L, HSPA5,
HSPA5-DT, HSPB2, HTR5A, HTRA2, HTT, HTT-AS, HYOU1, IBA57, IBA57-DT, IBTK, ICAM1, ICAM2, ICE1, ID1, ID2, ID2-AS1, ID3, IDH1, IER2, IER5, IER5L, IFRD1, IFRD2, IFT38, IFT46,
IFT56, IGF1, IGF2BP2, IGF2BP3, IGF2R, IGFL4, IGHMBP2, IGLV1-47, IGLV3-21, IGLV3-32, IGLV4-69, IGLV6-57, IGLVV-66, IKZF2, IKZF4, IL1R1, IL40, IL5RA, IMP4, IMPA1, IMPDH2, ING1, ING2, ING2-DT, INHA,
INKA2, INO80, INO80B, INO80B-WBP1, INO80C, INPP5B, INPP5F, INSIG1, INSIG1-DT, INTS1, INTS10, INTS12, INTS14, INTS15, INTS4, INTS5, INTS6, INTS6-AS1, INTS6L, INTS6L-AS1, IPO7, IPO9, IPO9-AS1, IQCC, IQCH,
IQSEC1, IRAG1-AS1, IRX5, ISG20, ISG20L2, ISLR2, ITGA2B, ITGAL, ITGAV, ITGB4, JADE1, JAGN1, JAK2, JARID2, JARID2-AS1, JMJD1C, JMJD4, JMJD8, JOSD2, JPT1, JPX, JRK, JSRP1, JUNB, JUND,
KANSL2, KANSL3, KAT14, KAT6A, KBTBD2, KBTBD4, KCNC3, KCNH1, KCNH2, KCNIP2-AS1, KCNK1, KCNK5, KCNQ1OT1, KCP, KCTD20, KCTD21, KCTD7, KDELR2, KDM1A, KDM2A, KDM3A, KDM3B, KDM4A, KDM4B, KDM4C,
KDM5B, KDM5C, KDM7A, KDM7A-DT, KDM8, KEAP1, KEL, KIAA0232, KIAA0319L, KIAA1143, KIAA1191, KIAA1586, KIAA2013, KIF15, KIF18B, KIF1B, KIF22, KIF3B, KIF5B, KIRREL2, KLF1, KLF6, KLHDC10, KLHDC8B, KLHL17,
KLHL21, KLHL22, KLHL8, KLK2, KLLN, KMT2A, KMT2C, KMT2E, KMT5A, KPNA1, KPNB1, KPNB1-DT, KPTN, KRABD3, KRAS, KRR1, KRT18, KRT8, KRTCAP2, KRTCAP3, L3MBTL1, LACTB, LAMB4, LAMP1, LAMTOR1
